Set: cytoplasmic vesicle (GO:0031410)
Species: Drosophila melanogaster
Database: FlyEnrichr library GO Cellular Component 2018
Set type: genes annotated to a Gene Ontology cellular component

Genes (59):
alphaSnap, apolpp, arm, asrij, bib, Cdc42, CG2747, CG2852, CG8176, Chc, comm, Crag, Desat1, Delta, g, Grasp65, Grip, Hakai, hh, hiw, jar, l(3)76BDm, Leash, Lerp, mag,
milt, N, nac, ninaA, ninaE, nuf, O-fut1, Pld, ptc, Rab11, Rab3, Rab30, Rab5, Rab6, Rab9, Rabex-5, Rho1, RhoL, Rich, Sec15, shi, Slc45-1, Slh, sona, spdo,
spri, stac, stnA, stnB, vsg, w, wus, yki, yl
